GO term: photoreceptor cell maintenance
Species: Homo sapiens
Database: Gene Ontology annotations
Description: Any process preventing the degeneration of the photoreceptor, a specialized cell type that is sensitive to light.
Identifier: GO:0045494
Parent terms: is a multicellular organismal process; part of retina homeostasis
Aspect: biological process
Evidence codes: IBA biological aspect of ancestor; IDA direct assay; IEA electronic annotation; IMP mutant phenotype; ISS sequence or structural similarity; TAS traceable author statement

Genes annotated directly (26):
- ADGRV1 (adhesion G protein-coupled receptor V1): involved in, IMP PMID:14740321
- ATP1B2 (ATPase Na+/K+ transporting subunit beta 2): acts upstream of or within, ISS (occurs in retina)
- BBS1 (Bardet-Biedl syndrome 1): involved in, IMP PMID:17980398
- BBS10 (Bardet-Biedl syndrome 10): involved in, IMP PMID:17980398
- BBS12 (Bardet-Biedl syndrome 12): involved in, IBA
- BSG (basigin (Ok blood group)): involved in, IDA PMID:25957687
- CDH23 (cadherin related 23): involved in, IMP PMID:16679490
- CDHR1 (cadherin related family member 1): involved in, IMP PMID:20805371; IEA
- CLRN1 (clarin 1): involved in, IMP PMID:15521980
- DRAM2 (DNA damage regulated autophagy modulator 2): involved in, IMP PMID:25983245; IBA; IEA
- IQCB1 (IQ motif containing B1): involved in, IMP PMID:15723066
- LCA5 (lebercilin LCA5): acts upstream of or within, ISS
- NPHP3 (nephrocystin 3): involved in, IMP PMID:12872122
- NXNL1 (nucleoredoxin like 1): involved in, IMP PMID:25957687; IEA
- NXNL2 (nucleoredoxin like 2): involved in, IEA
- PCDH15 (protocadherin related 15): involved in, IMP PMID:11398101
- PROM1 (prominin 1): involved in, IMP PMID:18654668
- RAB28 (RAB28, member RAS oncogene family): involved in, IMP (part of visual perception) PMID:23746546
- RDH12 (retinol dehydrogenase 12): involved in, TAS PMID:12226107
- RP1 (RP1 axonemal microtubule associated): involved in, ISS; IBA; IEA
- RP1L1 (RP1 like 1): involved in, IMP PMID:23281133; ISS; IBA; IEA
- SLC2A1 (solute carrier family 2 member 1): involved in, IDA PMID:25957687; ISS
- SPATA7 (spermatogenesis associated 7): involved in, ISS; IBA; IEA
- USH1C (USH1 protein network component harmonin): involved in, IMP PMID:11398101
- USH1G (USH1 protein network component sans): involved in, IMP PMID:11398101
- USH2A (usherin): involved in, IMP PMID:10090909; IEA

Genes annotated directly: involved in, ISS (8):
- ANK3 (ankyrin 3)
- ARAP1 (ArfGAP with RhoGAP domain, ankyrin repeat and PH domain 1)
- BBS2 (Bardet-Biedl syndrome 2)
- BBS4 (Bardet-Biedl syndrome 4)
- ESRRB (estrogen related receptor beta)
- MKKS (MKKS centrosomal shuttling protein)
- TMEM216 (transmembrane protein 216)
- TULP1 (TUB like protein 1)

Genes annotated directly: involved in, ISS; IEA (4):
USP45, MAK, CRB2, CIB2
